Gene set: GOMF_CALCIUM_ION_BINDING
Species: Mus musculus
Database: MSigDB 2026.2.Mm, GO molecular function
Description: calcium ion binding
Exact source: GO:0005509

Members (709):
1700109H08Rik, Acan, Acer3, Actn1, Actn2, Actn3, Actn4, Adam8, Adgre1, Adgre4, Adgre5, Adgrl3, Adgrl4, Adgrv1, Agrn, Aif1, Aif1l, Alox8, Alpl, Amelx, Amy1, Amy2a1, Amy2a5, Anxa1, Anxa10,
Anxa11, Anxa13, Anxa2, Anxa3, Anxa4, Anxa5, Anxa6, Anxa7, Anxa8, Anxa9, Aoah, Aoc1, Aoc1l1, Aoc1l2, Aoc1l3, Aoc3, Apcs, Arsa, Asah2, Asph, Aspn, Astn2, Atp2a1, Atp2a2, Atp2a3,
Atp2b2, Atp2c1, Atp5f1b, Baiap3, Bcan, Bcl2l10, Bglap, Bglap2, Bglap3, Bmp1, Braf, C1ra, C1rb, C1s1, C1s2, C2cd5, Cab39, Cabcoco1, Cabp1, Cabp2, Cabp4, Cabp5, Cabp7, Cabs1, Cabyr,
Cacna1b, Cacna1e, Cadps, Calb1, Calb2, Calm1, Calm2, Calm3, Calm4, Calm5, Calml3, Calml4, Caln1, Calr, Calr3, Calr4, Calu, Camkk2, Cant1, Canx, Capn1, Capn11, Capn12, Capn13, Capn2,
Capn3, Capn9, Capns1, Capns2, Caps2, Capsl, Casq1, Casq2, Casr, Cbl, Cblb, Cblc, Ccbe1, Ccdc47, Cd248, Cd320, Cd69, Cd93, Cdh1, Cdh10, Cdh11, Cdh12, Cdh13, Cdh15, Cdh16,
Cdh17, Cdh18, Cdh19, Cdh2, Cdh20, Cdh22, Cdh23, Cdh24, Cdh26, Cdh3, Cdh4, Cdh5, Cdh6, Cdh7, Cdh8, Cdh9, Cdhr1, Cdhr17, Cdhr18, Cdhr2, Cdhr3, Cdhr4, Cdhr5, Cdk5r1, Celsr1,
Celsr2, Celsr3, Cemip2, Cetn1, Cetn2, Cetn3, Cetn4, Cgref1, Chp1, Chp2, Cib1, Cib2, Cib3, Cib4, Clec3b, Clec4a1, Clec4a2, Clec4a3, Clec4a4, Clec4e, Clec4n, Clgn, Clstn1, Clstn2, Clstn3,
Clxn, Colec11, Comp, Cpne1, Cps1, Cracr2a, Cracr2b, Crb1, Crb2, Creld1, Creld2, Crnn, Crp, Crtac1, Cubn, Dag1, Dchs1, Dchs2, Dgka, Dgkb, Dgkg, Dhh, Dlk1, Dlk2, Dll1,
Dll3, Dll4, Dmp1, Dnah7a, Dnah7b, Dnah7c, Dner, Doc2b, Dsc1, Dsc2, Dsc3, Dsg1a, Dsg1b, Dsg1c, Dsg2, Dsg3, Dsg4, Dst, Duox1, Duox2, Dysf, Edem1, Edem2, Edem3, Edil3,
Eef2k, Efcab10, Efcab11, Efcab12, Efcab15, Efcab2, Efcab3, Efcab5, Efcab6, Efcab7, Efcab8, Efcab9, Efcc1, Efemp1, Efemp2, Efhb, Efhc1, Efhd1, Efhd2, Egf, Egfem1, Egfl6, Egfl7, Egfl8, Egflam,
Ehd1, Ehd2, Ehd3, Ehd4, Enpp1, Enpp2, Enpp3, Epdr1, Eps15, Eps15l1, Esyt1, Esyt2, Esyt3, F10, F12, F2, F7, F9, Fam20c, Fat1, Fat2, Fat3, Fat4, Fbln1, Fbln2,
Fbln5, Fbln7, Fbn1, Fbn2, Fkbp10, Fkbp14, Fkbp7, Fkbp9, Flg2, Fscb, Fstl1, Fstl4, Fstl5, Galnt3, Gas6, Gca, Gch1, Gjb2, Glce, Gm19410, Gm5849, Gnptab, Gpd2, Grin1, Grm7,
Gsn, Guca1a, Guca1b, H1f4, Habp2, Heg1, Hmcn1, Hmcn2, Hpca, Hpcal1, Hpcal4, Hpgds, Hrc, Hrnr, Hspg2, Ids, Ihh, Iqgap1, Itga5, Itgb1, Itgb1bp2, Itln1, Itpr1, Itpr2, Itpr3,
Itsn1, Itsn2, Jag1, Jag2, Kcnip1, Kcnip2, Kcnip3, Kcnip4, Lalba, Lcp1, Ldlr, Loxl2, Lpcat1, Lpcat2, Lpcat2b, Lpl, Lrp1, Lrp1b, Lrp2, Lrp4, Lrp8, Ltbp1, Ltbp2, Ltbp3, Ltbp4,
Macf1, Man1a, Man1a2, Man1b1, Man1c1, Masp1, Masp2, Matn1, Matn2, Matn3, Matn4, Mbl1, Mbl2, Mcfd2, Mctp1, Mctp2, Megf6, Megf8, Melk, Mgmt, Mgp, Micu1, Micu2, Micu3, Mmp12,
Mmp13, Mmp8, Mmrn1, Myl1, Myl10, Myl12b, Myl2, Myl3, Myl4, Myl6, Myl6b, Myl7, Myl9, Mylpf, Myo5a, Naaladl1, Ncald, Ncan, Ncl, Ncs1, Necab1, Necab2, Necab3, Nell1, Nell2,
Nid1, Nid2, Nin, Ninl, Nkd1, Nkd2, Nol3, Notch1, Notch2, Notch3, Notch4, Npnt, Nrxn1, Nsf, Nucb1, Nucb2, Oc90, Ocm, Oit3, Otof, Otol1, P4htm, Padi1, Padi2, Padi3,
Padi4, Padi6, Pam, Pamr1, Pcdh1, Pcdh10, Pcdh11x, Pcdh12, Pcdh15, Pcdh17, Pcdh18, Pcdh19, Pcdh20, Pcdh7, Pcdh8, Pcdh9, Pcdha1, Pcdha10, Pcdha11, Pcdha12, Pcdha2, Pcdha3, Pcdha4, Pcdha5, Pcdha6,
Pcdha7, Pcdha8, Pcdha9, Pcdhac1, Pcdhac2, Pcdhb1, Pcdhb10, Pcdhb11, Pcdhb12, Pcdhb13, Pcdhb14, Pcdhb15, Pcdhb16, Pcdhb17, Pcdhb18, Pcdhb19, Pcdhb2, Pcdhb20, Pcdhb21, Pcdhb22, Pcdhb3, Pcdhb4, Pcdhb5, Pcdhb6, Pcdhb7,
Pcdhb8, Pcdhb9, Pcdhga1, Pcdhga10, Pcdhga11, Pcdhga12, Pcdhga2, Pcdhga3, Pcdhga4, Pcdhga5, Pcdhga6, Pcdhga7, Pcdhga8, Pcdhga9, Pcdhgb1, Pcdhgb2, Pcdhgb4, Pcdhgb5, Pcdhgb6, Pcdhgb7, Pcdhgc3, Pcdhgc4, Pcdhgc5, Pclo, Pcp4,
Pdcd6, Pdp1, Pef1, Pitpnm1, Pitpnm2, Pitpnm3, Pkd1l2, Pkd1l3, Pkd2, Pkd2l1, Pkd2l2, Pkdrej, Pla2g10, Pla2g12a, Pla2g12b, Pla2g1b, Pla2g2c, Pla2g2d, Pla2g2e, Pla2g2f, Pla2g4a, Pla2g4b, Pla2g4c, Pla2g4d, Pla2g4e,
Pla2g4f, Pla2g5, Plcb1, Plcb2, Plcb3, Plcb4, Plcd1, Plcd4, Plcg1, Plch1, Plch2, Plcz1, Pls1, Pls3, Plscr1, Plscr1l1, Plscr2, Plscr3, Pnliprp1, Pnliprp2, Pon1, Ppef1, Ppef2, Ppp2r3a, Ppp2r3d,
Ppp3cb, Ppp3r1, Ppp3r2, Prf1, Prkcsh, Proc, Pros1, Proz, Prrg1, Prrg2, Prrg3, Prrg4, Prss1l, Prss2, Prss3, Prss3l, Ptma, Pvalb, Rab11fip3, Rab11fip4, Rasef, Rasgrp1, Rasgrp2, Rasgrp3, Rcn1,
Rcn2, Rcn3, Rcvrn, Reps1, Reps2, Ret, Rgn, Rhbdl3, Rhot1, Rhot2, Rph3a, Rptn, Runx1, Ryr1, Ryr2, Ryr3, S100a1, S100a10, S100a11, S100a13, S100a14, S100a16, S100a2, S100a3, S100a4,
S100a5, S100a6, S100a7a, S100a7l2, S100a8, S100a9, S100b, S100g, S100z, Scgn, Scube1, Scube2, Scube3, Sdf4, Sele, Selenon, Sell, Selp, Sgca, Shh, Slc25a12, Slc25a13, Slc25a23, Slc25a24, Slc25a25,
Slc25a54, Slc8a1, Slc9a1, Slit1, Slit2, Slit3, Smoc1, Smoc2, Snca, Sncb, Sned1, Sntn, Sparc, Sparcl1, Spata21, Spock1, Spock2, Spock3, Spp1, Spta1, Sptan1, Sri, Srr, Stab1, Stab2,
Stim1, Stim2, Sulf1, Sulf2, Susd1, Svep1, Syt1, Syt10, Syt2, Syt4, Syt5, Syt7, Tbc1d8b, Tbc1d9, Tbc1d9b, Tchh, Tchhl1, Tesc, Tescl, Tgm2, Tgm3, Thbd, Thbs1, Thbs2, Thbs3,
Thbs4, Tkt, Tll1, Tll2, Tnfaip6, Tnnc1, Tnnc2, Tpd52, Tpo, Tpt1, Trpm2, Trpm4, Trpm5, Try10, Try4, Try5, Ttn, Ttyh1, Ttyh2, Ttyh3, Tubb4a, Umod, Umodl1, Unc13a, Unc13b,
Unc13c, Usp32, Vcan, Vil1, Vldlr, Vsnl1, Vwa2, Vwce, Zzef1
